Organism: Homo sapiens
Source: ChEA3, GTEx co-expression library
Content: the 300 genes whose expression follows the factor's most closely across GTEx samples

Co-expressed genes (299):
NEIL3, EXO1, KIF11, MELK, KIF18B, SKA1, KIFC1, CENPK, PCLAF, CDK1, SGO1, NCAPG, MAD2L1, WDHD1, CKAP2L, SKA3, GINS2, POLQ, MCM4, PCNA, UBE2C, SPC25, ESCO2, GINS4, XRCC2,
RAD51AP1, CENPA, NUSAP1, STIL, HJURP, GTSE1, KIF4A, ERCC6L, TPX2, DLGAP5, CCNB1, ZWINT, POLE2, CDT1, TYMS, RRM2, NCAPG2, MKI67, BIRC5, CCNA2, LMNB2, ARHGAP11A, NDC80, ASPM, CDC6,
CEP55, CENPF, CKAP2, ORC1, PRR11, SHCBP1, CENPM, CENPE, CHEK1, SMC2, HMMR, KIF14, MCM10, MCM2, RNASEH2A, SPC24, KIF20B, FOXM1, CCNF, E2F7, CIP2A, FEN1, MTFR2, CLSPN, NCAPD2,
UBE2T, MND1, HELLS, CDCA8, RACGAP1, BORA, TEDC2, FBXO5, DTL, PRC1, FANCB, FAM111B, ORC6, RMI2, CENPI, DEPDC1B, NDC1, ECT2, TK1, RUMY2, PAICS, RAD51, NCAPH, ZNF724, DEPDC1,
CDC20, RUMY4, EME1, BRIP1, HMGA1, PLK1, PRIM1, ZNF695, CENPH, SMC4, AURKA, KIF20A, BRCA1, AURKB, DDIAS, TCF19, TOP2A, RAD54L, PLK4, PIMREG, PIF1, TICRR, BUB1B, WDR76, GINS1,
SNRPD1, KIF18A, RHNO1, SPDL1, LINC01572, KIF23, HASPIN, BUB1, RAN, BRCA2, RFC3, INCENP, CDCA5, MMS22L, CENPW, NRAS, POP1, FANCI, CENPL, NUP37, GTF2H3, RUMY1, H2AX, LMNB1, FIGNL1,
CHAF1A, DTYMK, C4orf46, TIPIN, SNRPF, VRK1, IGF2BP3, MCM6, TONSL, RFC4, TTK, ASF1B, EZH2, ATAD5, LEO1, MYBL2, PGAM1, CKS2, TOPBP1, BUB3, TIMELESS, DHFR, ARHGAP11B, SNHG3, CCDC138,
CDCA7, KIF15, RPL22L1, RAD54B, RRM1, RFC5, RBL1, NUF2, TRAIP, MIS18A, RUVBL1, H2AZ1, PPIH, PRKDC, OIP5, CSTF2, C1QBP, ZNF367, ZNF492, CDC45, SNORD17, RANBP1, GSTCD, CDC25A, TMPO,
MCM5, ALYREF, CCNB2, LINC01775, PPAT, CDCA4, TROAP, ALG10, SKP2, PTTG1, IQGAP3, MASTL, DARS2, RPA3, NPM3, HPDL, FANCA, BOLA2, E2F1, DKC1, SASS6, TRIM59, INTS7, DIAPH3, POLR3G,
SLX4IP, NIPA2, TUBB, PA2G4, CCDC18, ITGA4, RCC1, DNMT1, TTF2, POMK, DCUN1D5, TMEM69, RFWD3, CASP3, DSCC1, POLH, SCARNA22, MSH2, EIF5A, POLD1, MCM3, CAPZA1, AHRR, DENR, CSTF3-DT,
C5orf34, KPNB1, CCNE1, ANAPC1, ENO1, MTPN, NUP50, SNORA73B, FANCD2, NCBP1, TDP1, POC1A, ZBED4, PARPBP, SERBP1, FIRRM, KNTC1, TRIP13, NUP205, GNAS-AS1, RAD18, CCT5, CDCA2, ZNF726, RMI1,
CBX3, ACTR2, PGBD4, ASCC3, PKM, TBC1D31, HMGB2, DEPDC1-AS1, NAA15, PUS7L, GAPDH, TPI1P2, CKS1B, ZFP69B, DLEU1, CDCA3, STAT1, SGO2, BLM, MIS18BP1, OGFRP1, INTS13, CDC25C, PBK

Transcription factor: TFDP1 (transcription factor Dp-1)
